Organism: Rattus norvegicus
Source: Rat Genome Database disease ontology annotations
Evidence codes: IEP expression pattern; ISO sequence orthology

Genes annotated directly (68):
- Arid1a (AT-rich interaction domain 1A): disease progression, ISO PMID:31213911
- Atm (ATM serine/threonine kinase): ISO PMID:19142888; ISO PMID:29230817 | treatment, ISO PMID:28820634
- Atr (ATR checkpoint kinase): treatment, ISO PMID:28820634
- Bcl2 (BCL2, apoptosis regulator): disease progression, ISO PMID:12099337
- Braf (B-Raf proto-oncogene, serine/threonine kinase): ISO from ClinVar PMID:12068308
- Brca1 (BRCA1, DNA repair associated): ISO PMID:28857155
- Btk (Bruton tyrosine kinase): ISO PMID:33096113
- Calr (calreticulin): disease progression, ISO PMID:31956372 | exacerbates, ISO PMID:31632490
- Ccnd2 (cyclin D2): disease progression, ISO PMID:20473882
- Cd163 (CD163 molecule): exacerbates, ISO PMID:28395580
- Chrna5 (cholinergic receptor nicotinic alpha 5 subunit): susceptibility, ISO PMID:25329654
- Clptm1l (CLPTM1-like): ISO PMID:26621837 | susceptibility, ISO PMID:26545403; ISO PMID:26621837; ISO PMID:31270100
- Cr2 (complement C3d receptor 2): susceptibility, ISO PMID:23612877
- Csf1r (colony stimulating factor 1 receptor): treatment, ISO PMID:22267178
- Cxcr4 (C-X-C motif chemokine receptor 4): disease progression, ISO PMID:26611644 | exacerbates, ISO PMID:15978137
- Cyp2e1 (cytochrome P450, family 2, subfamily e, polypeptide 1): ISO PMID:26582733
- Dab2ip (DAB2 interacting protein): disease progression, ISO PMID:28586035
- Ddr2 (discoidin domain receptor tyrosine kinase 2): ISO PMID:18023033
- Efnb2 (ephrin B2): disease progression, ISO PMID:23631129
- Ep300 (EP300 lysine acetyltransferase): ISO from ClinVar PMID:24952746
- Erbb3 (erb-b2 receptor tyrosine kinase 3): disease progression, ISO PMID:24825912
- Ezh2 (enhancer of zeste 2 polycomb repressive complex 2 subunit): disease progression, ISO PMID:21300475
- Fgfr4 (fibroblast growth factor receptor 4): severity, ISO PMID:26535066
- Flt1 (Fms related receptor tyrosine kinase 1): disease progression, ISO PMID:16480593
- Fosl2 (FOS like 2, AP-1 transcription factor subunit): ISO PMID:30326930
- Fubp1 (far upstream element binding protein 1): exacerbates, ISO PMID:26469968
- Gpx1 (glutathione peroxidase 1): susceptibility, ISO PMID:33616746
- Grin2a (glutamate ionotropic receptor NMDA type subunit 2A): ISO PMID:26681223
- Gstm1 (glutathione S-transferase mu 1): ISO PMID:24711137
- Jak2 (Janus kinase 2): severity, ISO PMID:30123088
- Kdm3a (lysine demethylase 3A): severity, ISO PMID:21541331
- Kdr (kinase insert domain receptor): disease progression, ISO PMID:16480593
- Kmt2c (lysine methyltransferase 2C): ISO PMID:31646828
- Kmt2d (lysine methyltransferase 2D): ISO from ClinVar PMID:27647909
- Map2k4 (mitogen activated protein kinase kinase 4): ameliorates, ISO PMID:21702039; ISO PMID:27373035
- Mapk14 (mitogen activated protein kinase 14): treatment, ISO PMID:32449282
- Mill1 (MHC I like leukocyte 1): ISO PMID:19000729
- Mir132 (microRNA 132): treatment, ISO PMID:29442000
- Mir154 (microRNA 154): disease progression, ISO PMID:32214824
- Mir196a2 (microRNA 196a-2): exacerbates, ISO PMID:24328526
- Mir222 (microRNA 222): ISO PMID:29115464
- Mir31 (microRNA 31): ameliorates, ISO PMID:25098679 | disease progression, ISO PMID:31129965
- Mir423 (microRNA 423): disease progression, ISO PMID:30326930
- Mst1r (macrophage stimulating 1 receptor): ISO from ClinVar PMID:25741868 | susceptibility, ISO from OMIM
- Muc5b (mucin 5B, oligomeric mucus/gel-forming): IEP PMID:19068094
- Nos2 (nitric oxide synthase 2): ISO PMID:25446398
- Nos3 (nitric oxide synthase 3): ISO PMID:25446398
- Pik3ca (phosphatidylinositol-4,5-bisphosphate 3-kinase, catalytic subunit alpha): ISO from ClinVar PMID:15016963
- Ppia (peptidylprolyl isomerase A): ISO PMID:31063269
- Rac1 (Rac family small GTPase 1): exacerbates, ISO PMID:19506399
- Rad52 (RAD52 DNA repair protein): severity, ISO PMID:25026830
- Smarca4 (SWI/SNF related BAF chromatin remodeling complex subunit ATPase 4): ISO from ClinVar PMID:21163964
- Snrpd1 (small nuclear ribonucleoprotein D1 polypeptide): ISO PMID:24080422
- Snrpe (small nuclear ribonucleoprotein polypeptide E): ISO PMID:24080422
- Snrpf (small nuclear ribonucleoprotein polypeptide F): ISO PMID:24080422
- Snrpg (small nuclear ribonucleoprotein polypeptide G): ISO PMID:24080422
- Spen (spen family transcriptional repressor): disease progression, ISO PMID:32641685
- Src (SRC proto-oncogene, non-receptor tyrosine kinase): disease progression, ISO PMID:27078847
- Stat3 (signal transducer and activator of transcription 3): severity, ISO PMID:30123088
- Tert (telomerase reverse transcriptase): ISO PMID:26621837
- Tet2 (tet methylcytosine dioxygenase 2): severity, ISO PMID:32774157
- Tnfaip3 (TNF alpha induced protein 3): treatment, ISO PMID:26149137
- Tp53 (tumor protein p53): ISO from OMIM; ISO from ClinVar PMID:10411893; ISO PMID:9929165
- Trpa1 (transient receptor potential cation channel, subfamily A, member 1): disease progression, ISO PMID:27390592
- Vegfa (vascular endothelial growth factor A): disease progression, ISO PMID:16480593; ISO PMID:23631129 | severity, ISO PMID:30123088
- Wrap53 (WD repeat containing, antisense to TP53): ISO PMID:28607398
- Xpc (XPC complex subunit, DNA damage recognition and repair factor): susceptibility, ISO PMID:17882560
- Xrcc1 (X-ray repair cross complementing 1): sexual dimorphism, ISO PMID:16796765 | susceptibility, ISO PMID:17630853; ISO PMID:24175791; ISO PMID:27356695 | treatment, ISO PMID:29108254

Shown not to apply (3):
- Gstm1 : no association, ISO PMID:19448408
- Nos2 : no association, ISO PMID:25446398
- Nos3 : no association, ISO PMID:25446398

Disease: nasopharynx carcinoma
A pharynx cancer that is located in the nasopharynx, the uppermost region of the pharynx or throat, where the nasal passages and auditory tubes join the remainder of the upper respiratory tract.
Identifier: DOID:9261
Synonyms: cancer of nasopharynx; cancer of the nasopharynx; malignant nasopharyngeal tumor; malignant neoplasm of nasopharynx; nasopharyngeal cancer; nasopharyngeal cancers
Parent terms: is a respiratory system cancer; is a pharynx cancer; is a carcinoma; is a Nasopharyngeal Neoplasms
